# ovarian clear cell carcinoma

Organism: Homo sapiens
Source: Alliance of Genome Resources disease annotations
Evidence codes: IMP mutant phenotype

An ovarian carcinoma that has material basis in cells with clear cytoplasm and glycogen secreting hob nail cells.

Associated genes (1):
- ARID1A (AT-rich interaction domain 1A): implicated, IMP PMID:21900401

Identifier: DOID:0050934
Parent terms: is a ovarian carcinoma
